GAD Gene-Disease Associations
Organism: Homo sapiens
Source: Harmonizome
Gene-disease associations curated from genetic association studies

AGTR1 (hypertension and esrd; disease cluster belonging to disease group cardiovascular (Genetic Association Database))
APOE (cerebrovascular disorders; dementia; disease cluster belonging to disease group cardiovascular (Genetic Association Database))
HLA-DPB1, HLA-DQB1, HLA-DRB1 (asthma; urticaria; disease cluster belonging to disease group immune (Genetic Association Database))
ABCB1 (antiemetic response; disease cluster belonging to disease group pharmacogenomic (Genetic Association Database))
ABCB1 (p-glycoprotein expression, placental; disease cluster belonging to disease group other (Genetic Association Database))
SERPING1 (type ii hereditary angio-oedema; disease cluster belonging to disease group other (Genetic Association Database))
CXCR2, IL10, IL6, LTA, SLC11A1, TNF (leishmaniasis, cutaneous)
GBA1 (multisystem atrophy, progressive supranuclear palsy and corticobasal degeneration; disease cluster belonging to disease group unknown (Genetic Association Database))
HLA-A, HLA-B, HLA-C, HLA-DQB1, HLA-DRB1 (stem cell transplantation outcome; disease cluster belonging to disease group other (Genetic Association Database))
DRD5 (antisocial personality disorder attention deficit hyperactivity disorder; disease cluster belonging to disease group psych (Genetic Association Database))
ADIPOQ (glucose; adiponectin; disease cluster belonging to disease group metabolic (Genetic Association Database))
MTHFR (graft vs host disease; thromboembolism; disease cluster belonging to disease group immune (Genetic Association Database))
CACNA1H (childhood absence epilepsy.; A childhood electroclinical syndrome that is characterized by brief and frequent absence seizures in children with age of onset between four and ten years. (Human Disease Ontology, DOID_1825))
HTR2A (personality traits, impulsivity; disease cluster belonging to disease group psych (Genetic Association Database))
APOC3 (triglycerides; hypertension; lipids; disease cluster belonging to disease group metabolic (Genetic Association Database))
AR, EDN1, MMP3, NOS3, SOD2 (angina pectoris, variant)
DRD2, SNCA (psychoses; methamphetamine dependence; disease cluster belonging to disease group psych (Genetic Association Database))
SLC6A4 (personality (neuroticism); disease cluster belonging to disease group psych (Genetic Association Database))
ABCB1 (digoxin serum concentration; disease cluster belonging to disease group pharmacogenomic (Genetic Association Database))
COMT (pain; temporomandibular joint disorders; disease cluster belonging to disease group neurological (Genetic Association Database))
MTHFR, TYMS (antineoplastic toxicity; disease cluster belonging to disease group pharmacogenomic (Genetic Association Database))
ACE, AGT, AGTR1, AGTR2, NOS3 (cysclosporine toxicity; disease cluster belonging to disease group pharmacogenomic (Genetic Association Database))
GNB3 (clozapine-schizophrenics; disease cluster belonging to disease group pharmacogenomic (Genetic Association Database))
GNB3 (enhanced atrial inward rectifier potassium currents; disease cluster belonging to disease group other (Genetic Association Database))
FKRP, FKTN, LARGE1, POMGNT1, POMT1, POMT2 (muscular dystrophies)
CYP2C8, CYP2C9 (gastrointestinal hemorrhage; Hemorrhage affecting the gastrointestinal tract. (Human Phenotype Ontology, HP_0002239))
COMT (digeorge syndrome; ocular motility disorders; disease cluster belonging to disease group unknown (Genetic Association Database))
HLA-DQA1 (anaphylactoid purpura)
CYP2C9 (peptic ulcer; peptic ulcer hemorrhage; disease cluster belonging to disease group unknown (Genetic Association Database))
CYP7A1 (hypercholesterolemia; hyperlipidemia; hypertriglyceridemia; dysbetalipoproteinemia; disease cluster belonging to disease group metabolic (Genetic Association Database))
